# CEP68

Organism: Homo sapiens
Source: miEAA, NPInter mature

microRNAs (27):
hsa-miR-1299, hsa-miR-154-3p, hsa-miR-203a-3p, hsa-miR-205-3p, hsa-miR-299-3p, hsa-miR-3065-3p, hsa-miR-3148, hsa-miR-3163, hsa-miR-3165, hsa-miR-3167, hsa-miR-32-3p, hsa-miR-338-3p, hsa-miR-376a-3p, hsa-miR-376b-3p, hsa-miR-4282, hsa-miR-487a-3p, hsa-miR-508-3p, hsa-miR-513a-3p, hsa-miR-513b-5p, hsa-miR-532-3p, hsa-miR-548c-3p, hsa-miR-587, hsa-miR-607, hsa-miR-636, hsa-miR-7-1-3p,
hsa-miR-7-2-3p, hsa-miR-875-3p
